chemical compound accumulation: decreased (trehalose)
Saccharomyces cerevisiae S288C, Saccharomyces Genome Database phenotype annotations

Parent terms: is a chemical compound accumulation: decreased

Genes whose perturbation gives this phenotype (21):
- APQ12 (Apq12p): null, classical genetics, heat shock (46°C), pretreatment at 37 deg C for 30 min, followed by heat shock for 30 min PMID:18936161
- ECM27 (Ecm27p): null, systematic mutation set PMID:27242146
- GFD2 (Gfd2p): null, classical genetics, heat shock (46°C), pretreatment at 37 deg C for 30 min, followed by heat shock for 30 min PMID:18936161
- IRA1 (GTPase-activating protein IRA1): reduction of function, classical genetics PMID:24185867
- IRA2 (Ras GTPase activating protein IRA2): null, classical genetics, heat shock (46°C), pretreatment at 37 deg C for 30 min, followed by heat shock for 30 min PMID:18936161
- LRE1 (Lre1p): null, classical genetics, glucose addition | stationary phase, reduced trehalose levels before and after the addition of glucose PMID:11580836
- MAL11 (alpha-glucoside permease): reduction of function, classical genetics, significant reduction in trehalose transport efficiency PMID:39590701
- MBP1 (transcription factor MBP1): null, homozygous diploid, ethanol (9%), trehalose content is reduced to 49% of wt, during ethanol stress PMID:34346754
- PPH3 (phosphoprotein phosphatase PP4 catalytic subunit PPH3): null, classical genetics, glucose-replete | post-diauxic, significant decrease in trehalose accumulation in the null mutant after glucose depletion during the PMID:38452140
- PTC1 (type 2C protein phosphatase PTC1): null, classical genetics, glucose-replete | post-diauxic, significant decrease in trehalose accumulation in the null mutant after glucose depletion during the PMID:38452140
- RAS2 (Ras family GTPase RAS2): activation, classical genetics, fails to accumulate trehalose PMID:2981630; activation, homozygous diploid, 10% relative to wt PMID:8150278; activation, classical genetics, early stationary, severe decrease in trehalose accumulation in early stationary phase cells PMID:40924759
- RIM15 (protein kinase RIM15): null, homozygous diploid, stationary phase, decreased accumulation of trehalose in stationary phase cells PMID:9744870
- RTR1 (RNA polymerase II subunit B1 CTD phosphatase RTR1): null, classical genetics, glucose-replete | post-diauxic, significant decrease in trehalose accumulation in the null mutant after glucose depletion during the PMID:38452140
- TFC7 (transcription factor TFIIIC subunit TFC7): null, classical genetics PMID:10824121
- TPS1 (alpha,alpha-trehalose-phosphate synthase (UDP-forming) TPS1): null, classical genetics, heat shock (46°C), pretreatment at 37 deg C for 30 min, followed by heat shock for 30 min PMID:18936161
- TPS2 (trehalose-phosphatase TPS2): null, classical genetics, heat shock (46°C), pretreatment at 37 deg C for 30 min, followed by heat shock for 30 min PMID:18936161; null, classical genetics, glucose-containing nitrogen starvation media, significant loss of trehalose accumulation after nitrogen starvation PMID:32240040; null, classical genetics, significant decrease in trehalose levels PMID:33790287
- TSL1 (trehalose 6-phosphate synthase/phosphatase complex subunit): null, classical genetics PMID:19799639
- UGP1 (UTP glucose-1-phosphate uridylyltransferase): repressible, classical genetics, heat shock (37°C), heat shock induction of trehalose is dramatically reduced PMID:26498530
- UIP4 (Uip4p): null, classical genetics, log, lower trehalose content in log-phase cells compared to wt, but unaffected in stationary phase cells PMID:41757620
- YIA6 (NAD+ transporter): overexpression, classical genetics, accumulation of trehalose reduced after the diauxic shift PMID:30619489
- YNL108C (uncharacterized protein): null, classical genetics PMID:10824121
